# ab (abrupt)

Organism: Drosophila melanogaster
Source: GTRD 18.06
Method: at least one ChIP-seq meta-cluster of the factor in the promoter, -1000 to +100 bp from the transcription start site

Bound genes (854):
ab, Abp1, Ac13E, Ac78C, Ace, acs, Acsl, Acsx1R, Acsx2, Act42A, Actn3, Afg3l2, ago, Agpat4, Akap200, akirin, Akt, Alp12, alph, alphaTub84B, Ankle2, AnxB9, aop, aos, Appl,
apt, ara, Arl4, Arms, Asator, asRNA:CR43425, asRNA:CR43426, asRNA:CR43957, asRNA:CR44375, asRNA:CR44512, asRNA:CR44724, asRNA:CR44996, asRNA:CR45108, asRNA:CR45175, asRNA:CR45396, asRNA:CR45623, asRNA:CR45874, asRNA:CR46005, asRNA:CR46067, asRNA:CR46264, Atet, Atg6, atms, atos, Atpalpha,
ATPsynC, B4, B52, bab2, bam, bark, bbg, Bcat, Best1, bib, bin3, blot, BORCS6, br, brk, brwl, Btk, btsz, Buffy, bun, Cad74A, CAHbeta, Calr, Cam, caps,
Cat, Cbs, Cda5, Cdc14, Cdc16, ced-6, CG10011, CG10026, CG10177, CG10232, CG10332, CG10494, CG10512, CG10936, CG10939, CG10948, CG11145, CG1146, CG11608, CG11658, CG11686, CG11714, CG11791, CG11815, CG11964,
CG12054, CG12206, CG12643, CG12698, CG12863, CG12986, CG12991, CG13050, CG13064, CG13086, CG13101, CG1344, CG13501, CG13698, CG13893, CG13896, CG13912, CG13921, CG14100, CG14186, CG14321, CG14434, CG14502, CG14505, CG14567,
CG14621, CG14762, CG14903, CG15025, CG15083, CG15098, CG15279, CG15517, CG15743, CG15822, CG1607, CG1632, CG16700, CG16736, CG1677, CG17032, CG17211, CG17230, CG17528, CG17544, CG17672, CG17834, CG18343, CG18528, CG1888,
CG1998, CG2246, CG2812, CG2924, CG30015, CG30289, CG3038, CG30394, CG30428, CG31021, CG31038, CG31041, CG31145, CG31688, CG31869, CG31871, CG31928, CG31960, CG32137, CG32447, CG32812, CG32982, CG33111, CG33169, CG33170,
CG33177, CG33272, CG33284, CG33453, CG33465, CG33626, CG33635, CG33958, CG34005, CG34054, CG34228, CG34310, CG34345, CG3655, CG3788, CG3919, CG3961, CG40045, CG4042, CG42307, CG42342, CG42353, CG42680, CG4269, CG42747,
CG42788, CG42806, CG4293, CG43051, CG43072, CG43116, CG43163, CG43192, CG43389, CG43658, CG43736, CG4374, CG43759, CG43844, CG43861, CG44325, CG45069, CG45086, CG45263, CG46339, CG4702, CG4860, CG4927, CG4942, CG4970,
CG4991, CG5004, CG5273, CG5346, CG5555, CG5639, CG5674, CG5715, CG5767, CG5823, CG5953, CG6023, CG6055, CG6073, CG6094, CG6106, CG6287, CG6398, CG6421, CG6429, CG6465, CG6497, CG6602, CG6656, CG6885,
CG6959, CG6966, CG6983, CG7011, CG7120, CG7368, CG7386, CG7408, CG7530, CG7692, CG7707, CG7745, CG7943, CG8004, CG8173, CG8180, CG8249, CG8298, CG8306, CG8420, CG8531, CG8854, CG8870, CG9008, CG9098,
CG9265, CG9331, CG9380, CG9399, CG9518, CG9782, CG9784, CG9921, CG9945, CG9988, chas, chb, CHES-1-like, chinmo, CHKov1, Chmp1, chn, ci, cib, cindr, Cip4, Cipc, Cka, ckd, CkIalpha,
ckn, Claspin, comm2, Cortactin, COX7AL2, Cpr49Ah, CR33294, CR43158, crb, CrzR, Ctl2, ctp, ctrip, cu, cv-c, CycD, Cyp12b2, Cyp18a1, cyp33, Cyp4e2, Cyp6a16, D19A, dachs, dap, dbr,
Delta, Desat1, Dfd, Diap1, Dic1, Dlg5, dlp, dnc, dnt, Doa, dom, Dp, Dp1, Dph1, Dpit47, dpy, Drat, drongo, ds, Dsp1, dsx, dve, Dyro, Dys, dysf,
E(spl)m2-BFM, E(spl)m3-HLH, E(spl)mbeta-HLH, E(spl)mdelta-HLH, E5, ec, EcR, ed, EDTP, Efa6, Egfr, Eglp1, Eh, eIF4G2, Eip74EF, Eip75B, elB, elfless, Elp6, EndoGI, eRF3, ex, Exn, ey, eyg,
FBgn0001981, FBgn0015393, FBgn0028993, FBgn0029082, FBgn0037645, FBgn0050497, FBgn0058178, FBgn0259700, FBgn0261014, FBgn0261353, FBgn0261381, FBgn0263039, FBgn0266526, Fbxl7, fd96Ca, fd96Cb, fend, Fkbp14, for, frm, fru, ft, Fuca, fz, G9a,
Galk, Galphai, Galphaq, Gdap2, glec, Gli, Glut4EF, Gnf1, Gp150, Gprk1, grh, grn, GstD1, GstE12, GstS1, Gug, gukh, Gyf, heca, Hex-A, hh, hid, Hil, HmgZ, Hnf4,
homer, hppy, HPS4, Hr3, hrm, hry, Hsp60A, Ibf1, Ibf2, ICA69, Idgf4, Idgf6, IM18, imd, Imp, ImpL2, InR, IntS6, Inx2, Ir48c, Ir60b, Irk3, ITP, jagn, jar,
jet, jigr1, jim, jing, Kank, Kdm2, kek1, kkv, klar, kmr, knk, ko, kug, kuz, l(3)neo38, LanB1, LanB2, lbl, Letm1, Liprin-alpha, Lk6, lmgA, lmgB, Lmpt, lncRNA:CR31044,
lncRNA:CR33987, lncRNA:CR34006, lncRNA:CR42657, lncRNA:CR42794, lncRNA:CR43287, lncRNA:CR43314, lncRNA:CR43644, lncRNA:CR43650, lncRNA:CR43718, lncRNA:CR43837, lncRNA:CR43900, lncRNA:CR43904, lncRNA:CR43911, lncRNA:CR43918, lncRNA:CR43950, lncRNA:CR44034, lncRNA:CR44218, lncRNA:CR44284, lncRNA:CR44339, lncRNA:CR44415, lncRNA:CR44587, lncRNA:CR44619, lncRNA:CR44662, lncRNA:CR44679, lncRNA:CR44713,
lncRNA:CR44714, lncRNA:CR44717, lncRNA:CR44721, lncRNA:CR44740, lncRNA:CR44743, lncRNA:CR44764, lncRNA:CR44831, lncRNA:CR44842, lncRNA:CR45172, lncRNA:CR45248, lncRNA:CR45251, lncRNA:CR45265, lncRNA:CR45339, lncRNA:CR45340, lncRNA:CR45354, lncRNA:CR45355, lncRNA:CR45363, lncRNA:CR45530, lncRNA:CR45595, lncRNA:CR45637, lncRNA:CR45638, lncRNA:CR45639, lncRNA:CR45640, lncRNA:CR45643, lncRNA:CR45706,
lncRNA:CR45717, lncRNA:CR45755, lncRNA:CR45916, lncRNA:CR45936, lncRNA:CR45962, lncRNA:CR45973, lncRNA:CR46006, lncRNA:CR46075, lncRNA:CR46090, lncRNA:CR46229, lncRNA:CR46336, lncRNA:Hsromega, lncRNA:marge, lncRNA:yar, Lnk, lobo, lola, lolal, Lrp4, Lrt, Magi, magu, mam, Mcr, MCU,
Mdr49, melt, Meltrin, mew, mfas, MFS3, mgl, mib1, mIF2, mir-4949, mir-4968, mir-4981, mir-9384, mir-986, Mkp3, mlt, Mmp1, Mnr, Mob2, modSP, Moe, mol, Mpcp2, mRpS26, mRpS6,
mrva, msi, mt:ATPase6, mt:ATPase8, mt:ND4L, mt:ND5, mt:tRNA:Asp-GTC, mt:tRNA:Cys-GCA, mt:tRNA:His-GTG, mt:tRNA:Lys-CTT, mt:tRNA:Pro-TGG, mt:tRNA:Ser-TGA, mt:tRNA:Tyr-GTA, mtd, mthl5, mus312, myd, myo, Myo10A, Myo31DF, MYPT-75D, N, Nadk1a, Nadk1b, nan,
Nbr, ND-15, ND-20, ND-75, Nedd4, nej, nemy, neo, net, NetA, NetB, neur, NijB, NimC3, noc, Noc2, nolo, Nost, Np, Npc2b, Nrt, nrv1, Nuak, nub, nuf,
numb, nxf4, Oat, Oatp30B, Obp83g, obst-B, Ogdh, Orai, orb, Orct2, Osi8, osp, otk, p23, p38b, P5cr-2, Paip2, pan, PAN3, Pax, Pc, Pde11, Pde8, pdgy, Pdp1,
pelo, Pepck2, pes, Pgant9, ph-d, PhKgamma, pico, PIG-Z, pippin, Pisd, Pitslre, pk, Pka-C1, Pka-C3, PKD, plum, PolI, Pomp, Ppa, PRAS40, Prip, PRL-1, Prosbeta1, Prps, Prx2,
psq, Ptip, Ptpmeg2, pum, px, pyd, pyr, qsm, Qsox2, Rab26, RabGGTa, RapGAP1, raskol, raw, Rca1, rdgB, rdo, RecQ5, retn, rhea, rho, rho-7, RhoGEF64C, RhoL, rictor,
rin, Rlip, RluA-1, RNASEK, Roc2, Roe1, RpL15, RpL32, Rpn10, rpr, RpS15, RpS9, Rrp42, Rsbp15, rst, Rtel1, Rtnl1, saturn, SC35, Scr, scrib, Scsalpha2, scyl, sd, Sdb,
Sdr, Sema1b, Sema5c, SerT, Set2, Sfxn1-3, Sfxn2, Sgs3, Sh3beta, SH3PX1, shep, shn, sick, side-II, siz, slv, smash, Smr, snoRNA:CG43051-a, snoRNA:Me18S-C1366, snoRNA:Me18S-C419, snoRNA:Me28S-C3227a, snoRNA:Me28S-C3227b, snoRNA:Me28S-U1848, snoRNA:Or-aca4,
snoRNA:Psi18S-1347a, snoRNA:Psi28S-3342, Snp, snRNA:7SKa, snRNA:U1:95Ca, snRNA:U6:96Ac, snRNP-U1-C, so, sob, sol, Sox14, sp3, SpdS, spen, spi, Spn27A, Spn28Db, Spn77Bb, SPoCk, sqd, Sqor, srp, ssp3, stai, stan,
Stat92E, step, stv, stwl, sty, Su(z)2, sut1, Svil, Syn2, tacc, Taf1, Tailor, tara, Ten-a, Ten-m, Tep2, Tep4, Tet, Tg, Tgi, Thor, ths, Tim17b1, tio, Tis11,
tkv, Tl, tnc, Tob, toc, Toll-7, Top2, Tpc1, Traf4, Trim9, trn, tRNA:Ala-CGC-1-2, tRNA:Ala-CGC-1-3, tRNA:Ala-TGC-1-1, tRNA:Arg-TCG-2-3, tRNA:Cys-GCA-1-3, tRNA:Lys-CTT-1-12, tRNA:Tyr-GTA-1-3, tRNA:Tyr-GTA-1-4, tRNA:Val-CAC-1-1, Trp1, trx, Trx2, tsl, Tsp39D,
ttk, tun, twz, Ubc6, Ufd1, Ugt302C1, Ugt316A1, Ugt36D1, Uhg5, Ulp1, unc-4, unc-5, Unr, Utx, Vav, vn, vri, Wbp2, Wdr62, wech, wg, wnd, Wnt2, Wnt5, Xrp1,
yem, yrt, zfh2, Zip89B
